Organism: Caenorhabditis elegans
Source: Gene Ontology annotations
Aspect: molecular function
Evidence codes: IEA electronic annotation

Genes annotated directly (3):
- catp-6: enables, IEA
- catp-5 (Cation-transporting ATPase;Cation-transporting ATPase catp-5): enables, IEA
- catp-7 (Cation-transporting ATPase): enables, IEA

Further genes annotated to more specific terms (9):
catp-4, D1007.15, eat-6, mca-1, mca-2, mca-3, pmr-1, sca-1, vha-14

GO term: P-type ion transporter activity
Enables the transfer of a solute or solutes from one side of a membrane to the other according to the reaction: ATP + H2O = ADP + phosphate, to directly drive the transport of ions across a membrane. The reaction is characterized by the transient formation of a high-energy aspartyl-phosphoryl-enzyme intermediate.
Identifier: GO:0015662
Synonyms: ATPase activity, coupled to transmembrane movement of ions, phosphorylative mechanism; P-type ATPase activity
Parent terms: is a P-type transmembrane transporter activity
Child terms with annotated genes: P-type calcium transporter activity (5); P-type proton-exporting transporter activity (1); P-type sodium transporter activity (1); P-type potassium transmembrane transporter activity (2); P-type magnesium transporter activity (1); P-type manganese transporter activity (1)
